Organism: Caenorhabditis elegans
Source: WormEnrichr library Coexpression Predicted GO Molecular Function 2018
Set type: genes predicted for the term from their co-expression with genes already linked to it

Genes (90):
- unc-22 (Twitchin;non-specific serine/threonine protein kinase)
- mrp-2 (ABC-type glutathione-S-conjugate transporter)
- alh-6 (Aldehyde dehydrogenase domain-containing protein;L-glutamate gamma-semialdehyde dehydrogenase)
- cpna-1 (Copine family protein 1)
- kcc-2 (K+/Cl-Cotransporter)
- kdin-1 (KAP NTPase domain-containing protein)
- eppl-1 (Ethanolamine-phosphate phospho-lyase homolog 1)
- abt-2 (ABC transporter domain-containing protein)
- pcp-3 (Peptidase S28)
- unc-116 (Kinesin heavy chain)
- trak-1 (HAP1 N-terminal domain-containing protein)
- gon-1 (A disintegrin and metalloproteinase with thrombospondin motifs gon-1;Peptidase M12B domain-containing protein)
- Y16B4A.2 (Carboxypeptidase)
- F56F10.1 (Putative serine protease F56F10.1)
- sma-10 (Leucine-rich repeats and immunoglobulin-like domains protein sma-10)
- C27A7.5 (ANK_REP_REGION domain-containing protein;asparaginase)
- pept-3 (Peptide transporter 3)
- C04E12.4 (PAW domain-containing protein)
- ctsa-2 (Carboxypeptidase)
- csq-1 (Calsequestrin)
- AC3.5 (Aminopeptidase;Aminopeptidase-like protein AC3.5)
- tat-2 (Phospholipid-transporting ATPase)
- nuo-5 (NADH-ubiquinone oxidoreductase 75 kDa subunit, mitochondrial)
- mrp-1 (ABC-type glutathione-S-conjugate transporter)
- eat-6 (Sodium/potassium-transporting ATPase subunit alpha)
- ace-2 (Carboxylic ester hydrolase)
- unc-89 (Muscle M-line assembly protein unc-89)
- gba-1 (Putative glucosylceramidase 1)
- prdh-1 (Proline dehydrogenase 1, mitochondrial)
- pcp-1 (Putative serine protease pcp-1)
- T16G12.1 (Putative aminopeptidase-2)
- Y32F6A.4 (Amino acid transporter transmembrane domain-containing protein)
- kcc-1 (K+/Cl-Cotransporter;Solute carrier family 12 member 6)
- ketn-1 (Kettin homolog)
- mca-3 (Calcium-transporting ATPase)
- K02F3.2 (putative calcium-binding mitochondrial carrier K02F3.2)
- pgp-3 (Multidrug resistance protein pgp-3)
- gldc-1 (Glycine cleavage system P protein)
- Y92H12A.2 (E3 ubiquitin-protein ligase;HECT-type E3 ubiquitin transferase)
- eelo-2 (Peptidase M3A/M3B catalytic domain-containing protein)
- itr-1 (Inositol 1,4,5-trisphosphate receptor itr-1)
- pde-6 (Phosphodiesterase;putative 3',5'-cyclic phosphodiesterase pde-6)
- ctsa-3.1 (Serine carboxypeptidase ctsa-3.1)
- aco-2 (putative aconitate hydratase, mitochondrial)
- hpo-29 (N-alpha-acetyltransferase 16, NatA auxiliary subunit)
- azin-1 (AntiZyme INhibitor;Antizyme inhibitor 1;BRCA1)
- mgl-2 (G-protein coupled receptors family 3 profile domain-containing protein)
- cpz-2 (cathepsin X)
- Y47G6A.5 (Tyrosine-protein kinase)
- pcp-2 (Peptidase S28)
- spl-3 (sphinganine-1-phosphate aldolase)
- vha-6 (V-type proton ATPase 116 kDa subunit a 3)
- fard-1 (Fatty acyl-CoA reductase)
- R07E3.1 (Papain family cysteine protease;Pept_C1 domain-containing protein)
- Y70G10A.3 (Solute carrier organic anion transporter family member)
- Y54E2A.4 (Activating signal cointegrator 1 complex subunit 3;SEC63 domain-containing protein)
- alh-11 (Aldehyde dehydrogenase domain-containing protein)
- gem-1 (MFS domain-containing protein)
- ears-1 (glutamate--tRNA ligase)
- bcat-1 (Branched-chain-amino-acid aminotransferase, cytosolic)
- dapk-1 (Death-associated protein kinase dapk-1;non-specific serine/threonine protein kinase)
- haf-7 (HAlF transporter (PGP related))
- nep-2 (Neprilysin-2)
- wars-1 (Tryptophan--tRNA ligase, cytoplasmic)
- gcp-2.1 (Glutamate carboxypeptidase 2 homolog)
- sec-23 (Protein transport protein SEC23)
- klp-4 (Kinesin motor domain-containing protein)
- glna-1 (glutaminase)
- pgp-11 (P-GlycoProtein related)
- smg-1 (Serine/threonine-protein kinase smg-1)
- haf-4 (ABC-type antigen peptide transporter)
- fshr-1 (G-protein coupled receptors family 1 profile domain-containing protein)
- spl-1 (Sphingosine-1-phosphate lyase)
- glt-1 (Excitatory amino acid transporter)
- bar-1 (Beta-catenin/armadillo-related protein 1)
- uso-1 (Uso1_p115_head domain-containing protein)
- ipgm-1 (2,3-bisphosphoglycerate-independent phosphoglycerate mutase)
- H03A11.2 (NLPC_P60 domain-containing protein)
- abt-4 (ABC transporter domain-containing protein)
- dhcr-24 (Delta(24)-sterol reductase;Delta(24)-sterol reductase homolog dhcr-24)
- C38H2.2 (Glycoprotein-N-acetylgalactosamine 3-beta-galactosyltransferase 1)
- pezo-1 (Piezo-type mechanosensitive ion channel component 1)
- gon-2 (LSDAT_euk domain-containing protein;Transient receptor potential channel)
- ubr-1 (E3 ubiquitin-protein ligase ubr-1)
- R08F11.1 (Glycosyl-hydrolase family 116 catalytic region domain-containing protein;Non-lysosomal glucosylceramidase)
- nhl-1 (RING finger protein nhl-1;RING-type domain-containing protein)
- B0303.11 (Solute carrier family 12 protein B0303.11)
- him-4 (EGF-like domain-containing protein;Ig-like domain-containing protein)
- nhx-8 (Sodium/hydrogen exchanger)
- men-1 (Malic enzyme)

Gene set: ATPase activity, coupled to movement of substances (GO:0043492)
